Organism: Candidozyma auris
Source: Gene Ontology annotations
Aspect: biological process
Evidence codes: IEA electronic annotation

Genes annotated directly: acts upstream of or within, IEA (7):
B9J08_001159, B9J08_004166, B9J08_004596, B9J08_004726, B9J08_005411, CJI97_001530, CJI97_005494

Further genes annotated to more specific terms (14):
- CJI97_001370
- B9J08_001501
- RAD51 (recombinase RAD51)
- B9J08_002415
- B9J08_004568
- B9J08_000741
- B9J08_000907
- B9J08_001105
- B9J08_003938
- CJI97_003055
- B9J08_003535
- B9J08_003740
- B9J08_004307
- B9J08_000355

GO term: double-strand break repair
The repair of double-strand breaks in DNA via homologous and nonhomologous mechanisms to reform a continuous DNA helix.
Identifier: GO:0006302
Parent terms: is a DNA repair
Child terms with annotated genes: double-strand break repair via homologous recombination (12); DNA double-strand break processing (2); double-strand break repair via nonhomologous end joining (2); double-strand break repair via single-strand annealing (3); double-strand break repair involved in meiotic recombination (3)
